Organism: Xenopus laevis
Source: Gene Ontology annotations
Aspect: biological process
Evidence codes: ISS sequence or structural similarity

Genes annotated directly (3):
- rhoa.2.S (ras homolog gene family, member A, gene 2 S homeolog): acts upstream of or within, ISS
- rhoa.L (ras homolog family member A L homeolog): acts upstream of or within, ISS
- rhoc.L (ras homolog family member C L homeolog): acts upstream of or within, ISS

GO term: wound healing, spreading of cells
The migration of a cell along or through a wound gap that contributes to the reestablishment of a continuous surface.
Identifier: GO:0044319
Synonyms: cell migration involved in wound healing epiboly
Parent terms: is a cell migration; part of epiboly involved in wound healing
